Severe Depression
Homo sapiens, Harmonizome dataset DisGeNET Gene-Disease Associations

Link: https://www.disgenet.org/browser/0/1/0/C0588008
Set type: disease
Association: gene-disease associations curated from genetic association studies
Measurement: genetic association by data aggregation from genome-wide association and other genetic association studies

Genes (45):
NOS1AP, IL1RN, TPH2, IL1A, IL6R, DDX53, IL22, IL17A, IL13, HTR2C, ESR2, CAMK2B, GAD1, MTR, MTHFR, KL, APOE, IL10, CRP, IL6, PMP22, ADAMTS13, CD40LG, CALM2, LTBP3,
ESR1, MPI, DRD2, LEP, SLC6A4, EPO, IL17F, MTM1, IL1B, IL18, PAEP, TNF, NUCB2, ATF7IP, VEGFA, HTR1A, DBI, CFLAR, IL2, BDNF
